PMC11833364-tcr-14-01-340-supplementary.pdf-59-ZSCAN18_ZSCAN18
Homo sapiens, Harmonizome dataset Rummagene Transcription Factor Associations 2026

Study: PMC11833364
Set type: transcription factor
Association: gene-transcription factor associations from automated text-mining of biomedical literature
Measurement: association by text-mining

Genes (31):
AGR3, SPTSSB, INSYN1, TRDN, CYP2E1, IL34, FOLR1, USP2, MAOB, FOS, TRIM55, ELF5, RNF225, TCEA3, COX6A2, TXLNB, SCGB1A1, MAMDC2, MYADML2, EIF4EBP3, ABI3BP, C4orf54, SFRP1, SPRR3, SLC5A1,
NRAP, EPS8L1, PGCKA1, TPRG1, LNX1, NEBL
